GO term: negative regulation of translation
Species: Candidozyma auris
Database: Gene Ontology annotations
Description: Any process that stops, prevents, or reduces the frequency, rate or extent of the chemical reactions and pathways resulting in the formation of proteins by the translation of mRNA or circRNA.
Identifier: GO:0017148
Synonyms: down regulation of protein biosynthetic process; down-regulation of protein biosynthetic process; downregulation of protein biosynthetic process; negative regulation of protein anabolism; negative regulation of protein biosynthesis; negative regulation of protein biosynthetic process
Parent terms: is a regulation of translation; is a negative regulation of gene expression; is a negative regulation of protein metabolic process
Regulates: negatively regulates translation
Child terms with annotated genes: negative regulation of translation in response to stress (3); negative regulation of translational elongation (1); negative regulation of translational initiation (4)
Aspect: biological process
Evidence codes: IEA electronic annotation

Genes annotated directly (1):
- B9J08_003008: acts upstream of or within, IEA

Further genes annotated to more specific terms (5):
B9J08_003589, B9J08_002124, CJI97_003111, B9J08_005412, B9J08_004369
